Therapeutic Target Database, clinical trial target

Drugs by highest clinical status
Phase 3: Hu5F9-G4 (inhibitor)
Phase 2/3: Evorpacept
Phase 2: PF-07901801
Phase 1/2: ALX148 (inhibitor); DSP-107; AO-176
Phase 1: TTI-621 (inhibitor); TTI-622; IBI188; TJC4; CC-90002; IMC-002; ZL-1201; PF-07257876; TG-1801; SL-172154

Function: Plays an important role in memory formation and synaptic plasticity in the hippocampus. Receptor for SIRPA, binding to which prevents maturation of immature dendritic cells and inhibits cytokine production by mature dendritic cells. Interaction with SIRPG mediates cell-cell adhesion, enhances superantigen-dependent T-cell-mediated proliferation and costimulates T-cell activation. May play a role in membrane transport and/or integrin dependent signal transduction. May prevent premature elimination of red blood cells. May be involved in membrane permeability changes induced following virus infection. Has a role in both cell adhesion by acting as an adhesion receptor for THBS1 on platelets, and in the modulation of integrins.
Class: Osteoclast fusion complex
Synonyms: Protein MER6; MER6; Integrinassociated protein; Integrin-associated protein; IAP; Antigenic surface determinant protein OA3
Gene: CD47
Target: Leukocyte surface antigen CD47 (CD47)
